Organism: Danio rerio
Source: Gene Ontology annotations
Aspect: biological process
Evidence codes: IBA biological aspect of ancestor

Genes annotated directly: involved in, IBA (4):
ngfb ntf4 ngfa ntf3

Further genes annotated to more specific terms (45):
adgrg1, alcamb, cad, cep104, chd7, chodl, ctbp2a, ctbp2l, diras1b, dlx3b, dlx4b, dlx5a, dock1, egr2b, en1a, en2a, erbb3b, fbxo45, fgfr1a, foxd3, gli1, gmds, hgfa, homer2, hoxb1a,
kifbp, klf6a, lhx2b, mdga2a, mib1, nes, neurog1, nsfa, oxr1b, rest, sbf1, sema5ba, snf8, st8sia6, sulf2a, sulf2b, tbx5a, tncb, vax1, vax2

GO term: nerve development
The process whose specific outcome is the progression of a nerve over time, from its formation to the mature structure.
Identifier: GO:0021675
Parent terms: is a animal gross anatomical part developmental process; part of nervous system development
Child terms with annotated genes: cranial nerve development (35); innervation (10)
